respiratory growth: decreased rate (lactate)
Saccharomyces cerevisiae S288C, Saccharomyces Genome Database phenotype annotations

Parent terms: is a respiratory growth: decreased rate

Genes whose perturbation gives this phenotype (2):
- ISF1 (Isf1p): null, classical genetics, reduced temperature (18°C) PMID:7506349
- OPI1 (transcriptional regulator OPI1): null, classical genetics PMID:23578934
